Organism: Homo sapiens
Source: miEAA, GO Annotations indirect mature

microRNAs (1):
- hsa-miR-335-5p

microRNA set: negative regulation of phosphatidylcholine catabolic process (GO:0010900)
